Set: k63-linked polyubiquitin binding
Species: Homo sapiens
Database: Harmonizome dataset GO Molecular Function Annotations 2015
Description: Interacting selectively and non-covalently and non-covalently with a polymer of ubiquitin formed by linkages between lysine residues at position 63 of the ubiquitin monomers. (Gene Ontology, GO_0070530)
Link: http://amigo.geneontology.org/amigo/term/GO:0070530
Set type: molecular function

Genes (15):
- PARP10 (poly(ADP-ribose) polymerase family member 10)
- SPRTN (SprT-like N-terminal domain)
- OPTN (optineurin)
- IKBKG (inhibitor of nuclear factor kappa B kinase regulatory subunit gamma)
- FAAP20 (FA core complex associated protein 20)
- RNF169 (ring finger protein 169)
- ZRANB3 (zinc finger RANBP2-type containing 3)
- TAB2 (TGF-beta activated kinase 1 (MAP3K7) binding protein 2)
- RNF168 (ring finger protein 168)
- SQSTM1 (sequestosome 1)
- PRPF8 (pre-mRNA processing factor 8)
- ATRIP (ATR interacting protein)
- OTUD7B (OTU deubiquitinase 7B)
- UIMC1 (ubiquitin interaction motif containing 1)
- ZRANB1 (zinc finger RANBP2-type containing 1)
